Organism: Homo sapiens
Source: Enrichr library Rummagene transcription factors
Set type: gene sets mined from supplementary tables of open-access papers
Resource: https://rummagene.com/

Genes (70):
ASCL1, BCL2, CACNA1A, CAMK1D, CNGB1, CRIP2, DGCR2, DGKB, DIRAS2, DMPK, DOCK10, DOK6, DUSP6, ECE1, ERO1B, ETS2, FBP1, FOS, FOXA2, FOXC1, GCA, GRP, GSE1, ID2, ID4,
INA, IRF2BP2, ISG20, KDM4B, KRT7, KSR2, LYPD1, MAP6, NAV1, NKAIN2, NPTX1, NR0B2, NUAK2, PCNX2, PFKFB2, PLXNA2, PTPRN2, RAB3B, RGS12, RNF11, RNF183, RPS6KC1, SCN2A, SCN3A, SEC11C,
SELENOW, SETBP1, SH3BP4, SLC36A4, SLC6A17, SMOC2, SPPL2B, ST18, SVIL, TMEM255B, TMEM61, TOX, TOX3, TSGA10, TTC13, WASF2, ZBTB20, ZBTB40, ZFHX3, ZNF516

Gene list: PMC8988166-EMMM-14-e14841-s007.docx-0-ASCL1 ChIp-seq Augustyn Et Al ASCL1
Study: PMC8988166
